# embryonal rhabdomyosarcoma

Organism: Homo sapiens
Source: Harmonizome dataset HPO Gene-Disease Associations
Set type: phenotype
Association: gene-phenotype associations by mapping disease genes to disease phenotypes
Measurement: association by data aggregation

A form of RHABDOMYOSARCOMA arising primarily in the head and neck, especially the orbit, of children below the age of 10. The cells are smaller than those of other rhabdomyosarcomas and are of two basic cell types: spindle cells and round cells. This cancer is highly sensitive to chemotherapy and has a high cure rate with multi-modality therapy. (From Holland et al., Cancer Medicine, 3d ed, p2188). A poorly circumscribed morphologic variant of rhabdomyosarcoma. It is characterized by the presence of primitive skeletal muscle differentiation in any stage of myogenesis. There are three histologic types, spindle cell, botryoid and anaplastic. (Experimental Factor Ontology, EFO_0000437)

Genes (1):
SLC67A1

Link: http://compbio.charite.de/hpoweb/showterm?id=HP:0006743
